Phenotype: embryonic/larval crystal cell
Species: Drosophila melanogaster
Database: FlyBase phenotype annotations (phenotypic class, or the anatomical structure affected)
Description: Hemocyte of the embryo and larva. A cell that is slightly larger than the plasmatocytes and is distinguished by containing large crystalline inclusions of prophenol oxidase that are not membrane bound (Brehelin, 1982). Crystal cells represent less than 5% of all mature larval hemocytes. They are non-phagocytic cells that facilitate innate immune and wound-healing responses by mediating the process of melanization.
Identifier: FBbt:00001690
Synonyms: Oe; oenocytoid
Parent terms: is a embryonic/larval hemocyte; is a mesodermal derivative; is a crystal cell

Genes whose perturbation gives this phenotype (86):
- l(2)k12701 (lethal (2) k12701): l(2)k12701<k12701> PMID:15454546
- tkv (thickveins): tkv<7> PMID:15454546
- brk (brinker): brk<M68> PMID:15454546
- step (steppke): step<k08110> PMID:15454546
- CG12744 (uncharacterized protein): CG12744<GE13306> (third instar larval stage) PMID:18833296
- srp (serpent): srp<2> (embryonic stage) PMID:12374748; srp<01549> PMID:15454546; srp<neo45> PMID:15454546; 2 more
- l(3)04069b: l(3)04069b<04069b> PMID:15454546
- scw (screw): scw<l1> PMID:15454546
- osp (outspread): osp<29> PMID:15454546; osp<rJ571> PMID:15454546
- shn (schnurri): shn<1> PMID:15454546
- Myb (Myb oncogene-like): Myb<MH107> PMID:15489525
- Fpps (Farnesyl pyrophosphate synthase): Fpps<k06103> PMID:15454546
- rswl (roswell): rswl<07838> PMID:15454546
- corto (corto): corto<420> PMID:15454546; corto<07128b> PMID:15454546
- hrg (hiiragi): hrg<1> PMID:15454546; hrg<k07619> PMID:15454546
- R705.1: R705.1<R705.1> PMID:15454546
- PPO1 (Prophenoloxidase 1): PPO1<Bc> PMID:11161576; PPO1<Bc> PMID:10753120; PPO1<Bc> PMID:11784101; 5 more
- dpp (decapentaplegic): dpp<H46> PMID:15454546
- ft (fat): ft<4> PMID:15454546; ft<k07918> PMID:15454546
- snRNA:U6atac (small nuclear RNA U6atac): snRNA:U6atac<k01105> PMID:15454546
- stg (string): stg<4> PMID:15454546; stg<01235> PMID:15454546
- Sin3A (Sin3A): Sin3A<08269> PMID:15454546; Sin3A<unspecified> PMID:15454546
- ebi (ebi): ebi<k16213> PMID:15454546; ebi<E4> PMID:15454546
- Drice (Death related ICE-like caspase): Drice<Δ2C8> (larval stage) PMID:40914987
- JhI-21 (Juvenile hormone Inducible-21): JhI-21<G3331> (third instar larval stage) PMID:18833296
- H (Hairless): H<attP> (decreased number, larval stage) PMID:33937259
- pic (piccolo): pic<GE28589> (third instar larval stage) PMID:18833296
- skd (skuld): skd<pap-53> PMID:15454546; skd<L7062> PMID:15454546
- l(2)k06019 (lethal (2) k06019): l(2)k06019<k06019> PMID:15454546
- ytr (yantar): ytr<5E24> (increased number) PMID:15302597
- Aldh-III (Aldehyde dehydrogenase type III): Aldh-III<03610> PMID:15454546
- Su(H)::Mmus\Rbpj: Su(H)::Mmus\Rbpj<S221D> (decreased number, larval stage) PMID:33937259; Su(H)::Mmus\Rbpj<S221A> (increased number, larval stage) PMID:33937259
- btl (breathless): btl<dev1> (increased number, larval stage) PMID:33395389
- hop (hopscotch): hop<Tum> PMID:11161576
- Fkbp59 (FK506-binding protein 59kD): Fkbp59<k00424> PMID:15454546; Fkbp59<k09010> PMID:15454546
- ush (u-shaped): ush<VX22> (third instar larval stage) PMID:19737914; ush<1> (ectopic) PMID:11404479; ush<VX22> (larval stage) PMID:17936744
- l(2)mbn (lethal (2) malignant blood neoplasm): l(2)mbn<1>
- put (punt): put<135> PMID:15454546; put<10460> PMID:15454546
- Sumo (Small ubiquitin like modifier): Sumo<k01211> PMID:15454546; Sumo<k06307> PMID:15454546
- pnr (pannier): pnr<D1> (increased number, wandering third instar larval stage) PMID:31819023
- spen (split ends): spen<GE10359> (third instar larval stage) PMID:18833296
- Ser (Serrate): Ser<Bd-3> PMID:12569125
- for (foraging): for<k04703> PMID:15454546; for<06860> PMID:15454546
- l(3)hem (lethal (3) hematopoiesis missing): l(3)hem<1> PMID:8192334
- twr (twisted bristles roughened eye): twr<05614> PMID:15454546; twr<1> PMID:15454546
- NimB5 (Nimrod B5): NimB5<SK1> (larval stage) PMID:32009293
- l(3)mbn (lethal (3) malignant blood neoplasm): l(3)mbn<1>
- whd (withered): whd<1> (decreased number, larval stage) PMID:32530419
- asrij (asrij): asrij<9> (increased number, third instar larval stage) PMID:34295888
- Bsg (Basigin): Bsg<k14308> PMID:15454546
- dl (dorsal): dl<UAS.GFP> (cell non-autonomous, larval stage, somatic clone) PMID:24009508; dl<1> (decreased number, larval stage) PMID:35567478; dl<K382R> (increased number, larval stage) PMID:35567478
- CtBP (C-terminal Binding Protein): CtBP<rev19> PMID:15454546; CtBP<03463> PMID:15454546
- Sec61alpha (Sec61 alpha subunit): Sec61α<EP2567> PMID:15454546
- Trx2 (Thioredoxin 2): Trx2<GE14911> (third instar larval stage) PMID:18833296
- PPO2 (Prophenoloxidase 2): PPO2<Δ> PMID:24788090
- l(2)k04308: l(2)k04308<k04308> PMID:15454546
- l(2)s4831: l(2)s4831<s4831> PMID:15454546
- neur (neuralized): neur<1> PMID:15454546; neur<j6B12> PMID:15454546
- Mad (Mothers against dpp): Mad<12> PMID:15454546
- Pcl (Polycomblike): Pcl<GE15295> (third instar larval stage) PMID:18833296
- gcm (glial cells missing): gcm<N7-4> PMID:16176949
- l(2)k08601: l(2)k08601<k08601> PMID:15454546
- Catsup (Catecholamines up): Catsup<1> PMID:15454546; Catsup<k05424> PMID:15454546
- lz (lozenge): lz<gal4> (third instar larval stage) PMID:28742844; lz<ts1> PMID:10753120; lz<r15> PMID:15489525; 2 more
- U2af38 (U2 small nuclear riboprotein auxiliary factor 38): U2af38<ΔE18> PMID:15454546; U2af38<k14504> PMID:15454546
- l(2)k07237 (lethal (2) k07237): l(2)k07237<k07237> PMID:15454546
- Rab5 (Rab5): Rab5<k08232> PMID:15454546
- eater (eater): eater<1> (third instar larval stage) PMID:25681394
- l(2)k03201: l(2)k03201<k03201> PMID:15454546
- sl (small wing): sl<2> (increased number, larval stage) PMID:33395389
- MED1 (Mediator complex subunit 1): MED1<Δ9> (embryonic stage 14) PMID:30670567
- bnl (branchless): bnl<06916> (increased number, larval stage) PMID:33395389
- Pcf11 (Pcf11 cleavage and polyadenylation factor subunit): Pcf11<k08015> PMID:15454546
- l(3)L5541: l(3)L5541<L5541> PMID:15454546
- C1GalTA (Core 1 Galactosyltransferase A): C1GalTA<EY13370> (increased number) PMID:25779703; C1GalTA<EY13370> (ectopic) PMID:25779703
- Su(H) (Suppressor of Hairless): Su(H)<S269D> (decreased number, embryonic stage) PMID:33937259; Su(H)<attP> (decreased number, larval stage) PMID:33937259; Su(H)<S269A> (increased number, larval stage) PMID:33937259; 3 more
- DnaJ-1 (DnaJ-like-1): DnaJ-1<A> (third instar larval stage) PMID:28742844
- Ttd14 (TRPL translocation defect 14): Ttd14<k04808> PMID:15454546
- lab (labial): lab<01241> PMID:15454546; lab<4> PMID:15454546
- Med (Medea): Med<5> PMID:15454546
- N (Notch): N<l1N-ts1> (larval stage, heat sensitive) PMID:12445385; N<+tCos479> (increased number, larval stage) PMID:33937259; N<icd.hs> (increased number, larval stage) PMID:33937259; 3 more
- Bx (Beadex): Bx<7> (wandering third instar larval stage) PMID:31819023; Bx<J> (wandering third instar larval stage) PMID:31819023; Bx<1> (increased number, wandering third instar larval stage) PMID:31819023
- Zfrp8 (Zinc finger protein RP-8): Zfrp8<SM206> (increased number) PMID:17522156
- mxc (multi sex combs): mxc<1> PMID:12454071; mxc<16a-1> PMID:12454071
- Syt1 (Synaptotagmin 1): Syt1<k05909> PMID:15454546; Syt1<N6> PMID:15454546
- Mlf (Myelodysplasia/myeloid leukemia factor): Mlf<Δ5-3> (third instar larval stage) PMID:22411814; Mlf<ΔC1> (third instar larval stage) PMID:28742844; Mlf<Δ5-3> (embryonic stage 15) PMID:22411814
